Organism: Mus musculus
Source: Gene Ontology annotations
Aspect: molecular function
Evidence codes: EXP inferred from experiment; IBA biological aspect of ancestor; IEA electronic annotation; ISO sequence orthology; ISS sequence or structural similarity

Genes annotated directly (2):
- Gadl1 (glutamate decarboxylase-like 1): enables, EXP PMID:26327310; IEA; ISO
- Csad: enables, EXP PMID:26327310; IEA; ISS; IBA; 1 more

GO term: sulfinoalanine decarboxylase activity
Catalysis of the reaction: 3-sulfino-L-alanine = hypotaurine + CO2.
Identifier: GO:0004782
Synonyms: sulphinoalanine decarboxylase activity
Parent terms: is a carboxy-lyase activity
